Phenotype: sperm transfer defective
Species: Caenorhabditis elegans
Database: WormBase phenotype annotations
Description: Any defect in the process whereby a male inseminates his partner by introducing sperm into the genital tract.
Identifier: WBPhenotype:0000284
Parent terms: is a male mating defective; is a post hermaphrodite contact variant
Child terms with annotated genes: sperm transfer initiation defective (2); sperm transfer continuation defective (1)

Genes whose perturbation gives this phenotype (6):
- cat-2 (Biopterin-dependent aromatic amino acid hydroxylase family profile domain-containing protein;Tyrosine 3-monooxygenase): (allele) WBPaper00045365
- egl-8 (1-phosphatidylinositol 4,5-bisphosphate phosphodiesterase;1-phosphatidylinositol 4,5-bisphosphate phosphodiesterase beta egl-8;Phosphoinositide phospholipase C): (RNAi) WBPaper00026608
- fer-6: (allele) WBPaper00000495
- itr-1 (Inositol 1,4,5-trisphosphate receptor itr-1): (RNAi) WBPaper00026608
- scc-2 (Nipped-B-like protein scc-2): (allele) WBPaper00045365
- swm-1 (Serine protease inhibitor swm-1): (allele) WBPaper00027081

Further genes annotated to more specific terms (2):
- lin-39 (Homeobox protein lin-39)
- unc-18 (Acetylcholine regulator unc-18)
